obstructive hydrocephalus
Mus musculus, Rat Genome Database disease ontology annotations

A hydrocephalus characterized by cerebrospinal fluid obstruction in the ventricular system.

Identifier: DOID:14159
Synonyms: non-communicating hydrocephalus; noncommunicating hydrocephalus
Parent terms: is a hydrocephalus
Evidence codes: IAGP association of genotype and phenotype; ISO sequence orthology

Genes annotated directly (2):
- Magel2 (MAGE family member L2): ISO from ClinVar PMID:25473036
- Myo9a (myosin IXa): IAGP from MouseDO
